GO term: cerebral cortex radially oriented cell migration
Species: Mus musculus
Database: Gene Ontology annotations
Description: The migration of cells in the developing cerebral cortex in which cells move from the ventricular and/or subventricular zone toward the surface of the brain.
Identifier: GO:0021799
Parent terms: is a cerebral cortex cell migration
Child terms with annotated genes: cerebral cortex radial glia-guided migration (31)
Aspect: biological process
Evidence codes: IGI genetic interaction; IMP mutant phenotype; ISO sequence orthology

Genes annotated directly (16):
- Dab1 (disabled 1): acts upstream of or within, IGI with Rnf7 PMID:24210661; IMP (occurs in dentate gyrus; results in movement of pyramidal neuron) PMID:9338785; IMP (occurs in hippocampus layer; results in movement of pyramidal neuron) PMID:9338785; IMP (occurs in neocortex layer; results in movement of CNS neuron (sensu Vertebrata)) PMID:9338785 | involved in, IMP PMID:9338784; ISO
- Dixdc1 (DIX domain containing 1): involved in, IMP PMID:20624590
- Ccdc141 (coiled-coil domain containing 141): acts upstream of or within, IMP (occurs in cerebral cortex) PMID:20956536
- Rac1 (Rac family small GTPase 1): acts upstream of or within, IMP (occurs in hippocampus marginal layer; results in movement of CNS neuron (sensu Vertebrata)) PMID:17409253
- Cdk5r1 (cyclin dependent kinase 5, regulatory subunit 1): involved in, IMP PMID:20624590
- Rnf7 (ring finger protein 7): acts upstream of or within, IGI with Dab1 PMID:24210661; IMP PMID:24210661
- Ndel1 (nudE neurodevelopment protein 1 like 1): involved in, IMP PMID:20624590
- Fbxo45 (F-box protein 45): acts upstream of or within, IMP PMID:19398581
- Pou3f3 (POU domain, class 3, transcription factor 3): acts upstream of or within, IGI with Pou3f2 (occurs in cerebral cortex) PMID:12130536
- Pofut3 (protein O-fucosyltransferase 3): acts upstream of or within, IMP (results in movement of neuroblast (sensu Vertebrata)) PMID:23986452
- Pou3f2 (POU domain, class 3, transcription factor 2): acts upstream of or within, IGI with Pou3f3 (occurs in cerebral cortex) PMID:12130536
- Socs7 (suppressor of cytokine signaling 7): acts upstream of or within, IMP PMID:24210661
- Lhx6 (LIM homeobox protein 6): acts upstream of or within, IMP (occurs in cerebral cortex; results in movement of GABAergic neuron) PMID:17376969
- Cul5 (cullin 5): acts upstream of or within, IMP PMID:24210661
- Mdga1 (MAM domain containing glycosylphosphatidylinositol anchor 1): acts upstream of or within, IMP (occurs in cerebral cortex) PMID:21104742
- Disc1 (disrupted in schizophrenia 1): involved in, IMP PMID:20624590

Further genes annotated to more specific terms (27):
Bmerb1, Adat2, Ulk4, Pafah1b1, Rtn4, Dab2ip, Lrp8, Srgap2, Cdk5, Sun1, Reln, Lamb1, Nr2e1, Wdr47, Adgrg1, Mboat7, Cdk5r2, Zmiz1, Col3a1, Gli3, Sun2, Dcx, Ctnnb1, P2ry12, Foxg1,
Syne2, Adat3
